# Diamond-Blackfan anemia 7

Organism: Homo sapiens
Source: Alliance of Genome Resources disease annotations
Evidence codes: IAGP association of genotype and phenotype; IEA electronic annotation

A Diamond-Blackfan anemia that has material basis in heterozygous mutation in the RPL11 gene on chromosome 1p36.11.

Associated genes (1):
- RPL11 (ribosomal protein L11): implicated, IAGP PMID:19773262; IAGP PMID:19061985; IAGP PMID:25946618; 3 more | implicated via orthology, IEA based on Rpl11 (Mmu)

Identifier: DOID:0111878
Synonyms: DBA7; RPL11-related Diamond-Blackfan anemia
Parent terms: is a autosomal dominant disease; is a Diamond-Blackfan anemia
